# GO0051537 2 iron 2 sulfur cluster binding

Organism: Mus musculus
Source: miEAA, miRWalk GO mature

microRNAs (1):
mmu-miR-301b-3p
